BPH-629
Homo sapiens, Probes & Drugs

Targets (4):
- UPPS: biochemical pActivity 4.72
- BTS1: biochemical pActivity 6.76
- FDPS (farnesyl diphosphate synthase): inhibitor
- GGPS1 (geranylgeranyl diphosphate synthase 1): inhibitor; biochemical pActivity 6.96
